Gene set: MP:0002442 abnormal leukocyte physiology
Species: Mus musculus
Database: Enrichr library MGI Mammalian Phenotype 2017
Set type: genes associated with a phenotype

Genes (45):
- Chst2 (carbohydrate sulfotransferase 2)
- Mgat5 (mannoside acetylglucosaminyltransferase 5)
- Smad3 (SMAD family member 3)
- Pecam1 (platelet/endothelial cell adhesion molecule 1)
- Stat6 (signal transducer and activator of transcription 6)
- Ube2n (ubiquitin-conjugating enzyme E2N)
- Il13 (interleukin 13)
- Cxcr2 (C-X-C motif chemokine receptor 2)
- Flot1 (flotillin 1)
- Gpr65 (G-protein coupled receptor 65)
- Rel (Rel proto-oncogene, NFKB subunit)
- Nfkbiz (nuclear factor of kappa light polypeptide gene enhancer in B cells inhibitor, zeta)
- Trpm2 (transient receptor potential cation channel, subfamily M, member 2)
- Ppbp (pro-platelet basic protein)
- Fut7 (fucosyltransferase 7)
- Ets1 (Ets proto-oncogene 1, transcription factor)
- Itgal (integrin alpha L)
- Ccr2 (C-C motif chemokine receptor 2)
- Gpsm3 (G-protein signalling modulator 3 (AGS3-like, C. elegans))
- Pnp (purine-nucleoside phosphorylase)
- Il18rap (interleukin 18 receptor accessory protein)
- Lect2 (leukocyte cell-derived chemotaxin 2)
- Cx3cr1 (C-X3-C motif chemokine receptor 1)
- Itgb2 (integrin beta 2)
- Stat1 (signal transducer and activator of transcription 1)
- Mep1a (meprin 1 alpha)
- Plcb2 (phospholipase C, beta 2)
- Pik3cg (phosphatidylinositol-4,5-bisphosphate 3-kinase catalytic subunit gamma)
- Rhbdf2 (rhomboid 5 homolog 2)
- Lsp1 (lymphocyte specific 1)
- Anxa1 (annexin A1)
- Adipoq (adiponectin, C1Q and collagen domain containing)
- Ninj1 (ninjurin 1)
- Slfn2 (schlafen 2)
- Lgals3 (lectin, galactose binding, soluble 3)
- Thbd (thrombomodulin)
- Csf2 (colony stimulating factor 2 (granulocyte-macrophage))
- Inpp5d (inositol polyphosphate-5-phosphatase D)
- Lilrb4a (leukocyte immunoglobulin-like receptor, subfamily B, member 4A)
- B4galt1 (UDP-Gal:betaGlcNAc beta 1,4- galactosyltransferase, polypeptide 1)
- Ccr5 (C-C motif chemokine receptor 5)
- Bmpr2 (bone morphogenetic protein receptor type 2)
- Spp1 (secreted phosphoprotein 1)
- Il21r (interleukin 21 receptor)
- Tax1bp1 (Tax1 (human T cell leukemia virus type I) binding protein 1)
